# eosinophil mediated immunity

Organism: Macaca mulatta
Source: Gene Ontology annotations
Aspect: biological process
Evidence codes: IEA electronic annotation

Any process involved in the carrying out of an immune response by an eosinophil.

Genes annotated directly (1):
- TRAF3IP2 (TRAF3 interacting protein 2): involved in, IEA

Further genes annotated to more specific terms (3):
- FCER1A (Fc epsilon receptor Ia)
- CCL3 (chemokine (C-C motif) ligand 3)
- VAMP7 (vesicle associated membrane protein 7)

Identifier: GO:0002447
Parent terms: is a myeloid leukocyte mediated immunity
Child terms with annotated genes: eosinophil degranulation (3)
